Organism: Homo sapiens
Source: Harmonizome dataset PFOCR Pathway Figure Associations 2024
Set type: pathway
Association: protein-pathway associations extracted from figures in published literature
Measurement: association by literature curation

Genes (10):
CDC73, MRPL16, FAR1, PLP1, ISY1, MRPL9, PLP2, CDC42, MRPL10, MRPL28

Gene set: PMC1431703__F5
Comparison of results with the known response pathway (Pathway Figure Optical Character Recognition, )
Study: PMC1431703
Link: https://pfocr.wikipathways.org/figures/PMC1431703__F5.html
